Organism: Homo sapiens
Source: DIANA-TarBase v9

Targets supported by HITS-CLIP (71):
- ABR (ABR activator of RhoGEF and GTPase)
- ACAT1 (acetyl-CoA acetyltransferase 1)
- ADGRG1 (adhesion G protein-coupled receptor G1)
- AKAP11 (A-kinase anchoring protein 11)
- AKIRIN1 (akirin 1)
- APLNR (apelin receptor)
- ATP1A3 (ATPase Na+/K+ transporting subunit alpha 3)
- BDH1 (3-hydroxybutyrate dehydrogenase 1)
- BHLHE40 (basic helix-loop-helix family member e40)
- BSDC1 (BSD domain containing 1)
- CCT8 (chaperonin containing TCP1 subunit 8)
- CDC42SE2 (CDC42 small effector 2)
- CLIP2 (CAP-Gly domain containing linker protein 2)
- CRB2 (crumbs cell polarity complex component 2)
- DIAPH1 (diaphanous related formin 1)
- DLK2 (delta like non-canonical Notch ligand 2)
- ELK1 (ETS transcription factor ELK1)
- ENO2 (enolase 2)
- ENSG00000285505
- ENSG00000289720
- FAM171A1 (family with sequence similarity 171 member A1)
- GPT2 (glutamic--pyruvic transaminase 2)
- HELZ (helicase with zinc finger)
- ITCH (itchy E3 ubiquitin protein ligase)
- KIF5A (kinesin family member 5A)
- KMT2A (lysine methyltransferase 2A)
- KMT5B (lysine methyltransferase 5B)
- LIMCH1 (LIM and calponin homology domains 1)
- LRP1 (LDL receptor related protein 1)
- MAFK (MAF bZIP transcription factor K)
- MAP2 (microtubule associated protein 2)
- MAX (MYC associated transcriptional regulator X)
- MDH2 (malate dehydrogenase 2)
- MEN1 (menin 1)
- MICOS10 (mitochondrial contact site and cristae organizing system subunit 10)
- NOVA1 (NOVA alternative splicing regulator 1)
- NSD3 (nuclear receptor binding SET domain protein 3)
- OGA (O-GlcNAcase)
- PACS1 (phosphofurin acidic cluster sorting protein 1)
- PAK2 (p21 (RAC1) activated kinase 2)
- PHF23 (PHD finger protein 23)
- PPP2R2B (protein phosphatase 2 regulatory subunit Bbeta)
- PPP2R2C (protein phosphatase 2 regulatory subunit Bgamma)
- PROM2 (prominin 2)
- RASSF8 (Ras association domain family member 8)
- RBM17 (RNA binding motif protein 17)
- RECQL (RecQ like helicase)
- RO60 (Ro60, Y RNA binding protein)
- SART3 (spliceosome associated factor 3, U4/U6 recycling protein)
- SCN3B (sodium voltage-gated channel beta subunit 3)
- SH3BGRL2 (SH3 domain binding glutamate rich protein like 2)
- SIN3B (SIN3 transcription regulator family member B)
- SLIT1 (slit guidance ligand 1)
- SMARCAD1 (SNF2 related chromatin remodeling ATPase with DExD box 1)
- SMPD3 (sphingomyelin phosphodiesterase 3)
- SREBF1 (sterol regulatory element binding transcription factor 1)
- SUSD4 (sushi domain containing 4)
- SYNJ1 (synaptojanin 1)
- TAF15 (TATA-box binding protein associated factor 15)
- TGFBI (transforming growth factor beta induced)
- TMED9 (transmembrane p24 trafficking protein 9)
- TMEM64 (transmembrane protein 64)
- TRIB2 (tribbles pseudokinase 2)
- TTC9B (tetratricopeptide repeat domain 9B)
- UBR4 (ubiquitin protein ligase E3 component n-recognin 4)
- USP38 (ubiquitin specific peptidase 38)
- VAMP7 (vesicle associated membrane protein 7)
- ZBED6 (zinc finger BED-type containing 6)
- ZC3H11A (zinc finger CCCH-type containing 11A)
- ZFP91 (ZFP91 zinc finger protein, atypical E3 ubiquitin ligase)
- ZFP91-CNTF (ZFP91-CNTF readthrough (NMD candidate))

Targets supported by HITS-CLIP, PAR-CLIP (4):
KMT2B, NOMO3, RUVBL2, SARS1

Targets supported by PAR-CLIP (113):
- ATP2B1 (ATPase plasma membrane Ca2+ transporting 1)
- NONO (non-POU domain containing octamer binding)
- SRCAP (Snf2 related CREBBP activator protein)
- ATG3 (autophagy related 3)
- DBNDD2 (dysbindin domain containing 2)
- HNRNPDL (heterogeneous nuclear ribonucleoprotein D like)
- HNRNPA3 (heterogeneous nuclear ribonucleoprotein A3)
- PEX16 (peroxisomal biogenesis factor 16)
- NARS1 (asparaginyl-tRNA synthetase 1)
- FKBP1A (FKBP prolyl isomerase 1A)
- KIF1C (kinesin family member 1C)
- H4C2 (H4 clustered histone 2)
- CTSA (cathepsin A)
- GCLC (glutamate-cysteine ligase catalytic subunit)
- MT-ND2 (mitochondrially encoded NADH dehydrogenase 2)
- DNM2 (dynamin 2)
- S100A4 (S100 calcium binding protein A4)
- NFKBIL1 (NFKB inhibitor like 1)
- SAT1 (spermidine/spermine N1-acetyltransferase 1)
- BRD2 (bromodomain containing 2)
- NCK2 (NCK adaptor protein 2)
- FOXM1 (forkhead box M1)
- DNTTIP1 (deoxynucleotidyltransferase terminal interacting protein 1)
- KHSRP (KH-type splicing regulatory protein)
- SRM (spermidine synthase)
- SKI (SKI proto-oncogene)
- CSDE1 (cold shock domain containing E1)
- ACTN1 (actinin alpha 1)
- POLDIP3 (DNA polymerase delta interacting protein 3)
- ZYX (zyxin)
- MAP4K4 (mitogen-activated protein kinase kinase kinase kinase 4)
- P4HB (prolyl 4-hydroxylase subunit beta)
- INHBA (inhibin subunit beta A)
- UBE2R2 (ubiquitin conjugating enzyme E2 R2)
- SPTBN1 (spectrin beta, non-erythrocytic 1)
- MGAT4B (alpha-1,3-mannosyl-glycoprotein 4-beta-N-acetylglucosaminyltransferase B)
- MCM3 (minichromosome maintenance complex component 3)
- SERINC1 (serine incorporator 1)
- TGM2 (transglutaminase 2)
- EIF4G1 (eukaryotic translation initiation factor 4 gamma 1)
- PRRC2A (proline rich coiled-coil 2A)
- DHX29 (DExH-box helicase 29)
- GPC6 (glypican 6)
- PTPRK (protein tyrosine phosphatase receptor type K)
- DDX21 (DExD-box helicase 21)
- BIN1 (bridging integrator 1)
- CDKN2B (cyclin dependent kinase inhibitor 2B)
- SLC5A6 (solute carrier family 5 member 6)
- YIPF3 (Yip1 domain family member 3)
- RTN4 (reticulon 4)
- ZHX3 (zinc fingers and homeoboxes 3)
- XRCC2 (X-ray repair cross complementing 2)
- GDI1 (GDP dissociation inhibitor 1)
- NOMO1 (NODAL modulator 1)
- DYNC1H1 (dynein cytoplasmic 1 heavy chain 1)
- ARPC4 (actin related protein 2/3 complex subunit 4)
- DUSP4 (dual specificity phosphatase 4)
- STRN4 (striatin 4)
- HSP90AB1 (heat shock protein 90 alpha family class B member 1)
- LSM12 (LSM12 homolog)
- PLEC (plectin)
- SDF4 (stromal cell derived factor 4)
- LONP1 (lon peptidase 1, mitochondrial)
- UBC (ubiquitin C)
- TXNRD1 (thioredoxin reductase 1)
- RETREG3 (reticulophagy regulator family member 3)
- MAFF (MAF bZIP transcription factor F)
- SNX7 (sorting nexin 7)
- SPEN (spen family transcriptional repressor)
- ACTR3 (actin related protein 3)
- GIGYF1 (GRB10 interacting GYF protein 1)
- VAMP2 (vesicle associated membrane protein 2)
- DYNLL2 (dynein light chain LC8-type 2)
- RTL8A (retrotransposon Gag like 8A)
- KMT2D (lysine methyltransferase 2D)
- TMEM65 (transmembrane protein 65)
- CSF3 (colony stimulating factor 3)
- CHD4 (chromodomain helicase DNA binding protein 4)
- MED12 (mediator complex subunit 12)
- CCHCR1 (coiled-coil alpha-helical rod protein 1)
- NACC1 (nucleus accumbens associated 1)
- CLPTM1 (CLPTM1 regulator of GABA type A receptor forward trafficking)
- ANK3 (ankyrin 3)
- SEMA3F (semaphorin 3F)
- NOMO2 (NODAL modulator 2)
- MYH9 (myosin heavy chain 9)
- SLC3A2 (solute carrier family 3 member 2)
- FTH1 (ferritin heavy chain 1)
- SMS (spermine synthase)
- MANBAL (mannosidase beta like)
- PSEN1 (presenilin 1)
- HNRNPH1 (heterogeneous nuclear ribonucleoprotein H1)
- HNRNPK (heterogeneous nuclear ribonucleoprotein K)
- ACP2 (acid phosphatase 2, lysosomal)
- HNRNPA2B1 (heterogeneous nuclear ribonucleoprotein A2/B1)
- AHNAK (AHNAK nucleoprotein)
- AGO2 (argonaute RISC catalytic component 2)
- FUS (FUS DNA/RNA binding protein)
- DCAF15 (DDB1 and CUL4 associated factor 15)
- MSI2 (musashi RNA binding protein 2)
- GIGYF2 (GRB10 interacting GYF protein 2)
- KRT8 (keratin 8)
- ELK4 (ETS transcription factor ELK4)
- MTCL2 (microtubule crosslinking factor 2)
- ANKRD52 (ankyrin repeat domain 52)
- DAXX (death domain associated protein)
- NABP2 (nucleic acid binding protein 2)
- PPIB (peptidylprolyl isomerase B)
- CAD (carbamoyl-phosphate synthetase 2, aspartate transcarbamylase, and dihydroorotase)
- VTI1B (vesicle transport through interaction with t-SNAREs 1B)
- SIPA1L3 (signal induced proliferation associated 1 like 3)
- TRIM26 (tripartite motif containing 26)
- NCOR2 (nuclear receptor corepressor 2)

Targets supported by qCLASH (4):
- HIC1 (HIC ZBTB transcriptional repressor 1)
- RPL19 (ribosomal protein L19)
- TMEM256-PLSCR3 (TMEM256-PLSCR3 readthrough (NMD candidate))
- TUBB4B (tubulin beta 4B class IVb)

microRNA: hsa-miR-1306-5p
